unconventional myosin complex
Xenopus tropicalis, Gene Ontology annotations

A portmanteau term for myosins other than myosin II.

Identifier: GO:0016461
Parent terms: is a myosin complex
Aspect: cellular component
Evidence codes: IBA biological aspect of ancestor

Genes annotated directly (1):
- myo18b (myosin 18b): part of, IBA
